formamidase activity
Schizosaccharomyces pombe, Gene Ontology annotations

Catalysis of the reaction: formamide + H2O = formate + NH4.

Identifier: GO:0004328
Synonyms: formamide hydrolase activity
Parent terms: is a amidase activity
Aspect: molecular function
Evidence codes: IEA electronic annotation

Genes annotated directly (1):
- SPOM_SPAC869.04 (formamidase-like protein): enables, IEA
